Caspase-7 (CASP7)
Therapeutic Target Database, clinical trial target

Gene: CASP7
Synonyms: MCH3; ICE-like apoptotic protease 3; ICE-LAP3; CMH-1; CASP-7; Apoptotic protease Mch-3
Class: Peptidase
EC number: EC 3.4.22.60
Function: Cleaves and activates sterol regulatory element binding proteins (SREBPs). Proteolytically cleaves poly(ADP-ribose) polymerase (PARP) at a '216-Asp-|-Gly-217' bond. Overexpression promotes programmed cell death. Involved in the activation cascade of caspases responsible for apoptosis execution.

Drugs by highest clinical status
Clinical trial: isatin sulfonamide 34 (inhibitor)
Investigative: M826 (inhibitor)
